GO term: D-alanine transmembrane transport
Species: Gallus gallus
Database: Gene Ontology annotations
Description: The process in which D-alanine, the D-enantiomer of 2-aminopropanoic acid,  is transported across a lipid bilayer, from one side of a membrane to the other by means of some agent such as a transporter or pore.
Identifier: GO:0042941
Parent terms: is a amino acid transmembrane transport; is a alanine transport; is a D-amino acid transport; is a carboxylic acid transmembrane transport
Aspect: biological process
Evidence codes: IBA biological aspect of ancestor

Genes annotated directly (1):
- SLC7A10 (solute carrier family 7 member 10): involved in, IBA
